# absent posterior cardinal vein

Organism: Xenopus tropicalis
Source: Xenbase phenotype annotations

Absence of posterior cardinal vein.

Genes whose perturbation gives this phenotype (1):
- rasip1 (Ras interacting protein 1): morpholino injection PMID:19272373

Identifier: XPO:0125812
Synonyms: missing posterior cardinal vein
